Gene list: NCI-H1437
Species: Homo sapiens
Database: Harmonizome dataset Sanger Dependency Map Cancer Cell Line Proteomics
Link: https://cellmodelpassports.sanger.ac.uk/passports/SIDM00734
Set type: cell line
Association: gene-cell line associations by differential expression of genes across cell lines
Measurement: protein expression by mass spectrometry

Higher abundance (99):
- ACADL (acyl-CoA dehydrogenase long chain)
- ACOT13 (acyl-CoA thioesterase 13)
- ACY1 (aminoacylase 1)
- ADAR (adenosine deaminase RNA specific)
- AGR2 (anterior gradient 2, protein disulphide isomerase family member)
- AKR1B10 (aldo-keto reductase family 1 member B10)
- AKR1C1 (aldo-keto reductase family 1 member C1)
- AKR1C2 (aldo-keto reductase family 1 member C2)
- AKR1C3 (aldo-keto reductase family 1 member C3)
- AKR1D1 (aldo-keto reductase family 1 member D1)
- ALDH6A1 (aldehyde dehydrogenase 6 family member A1)
- ALMS1 (ALMS1 centrosome and basal body associated protein)
- APRT (adenine phosphoribosyltransferase)
- AQR (aquarius intron-binding spliceosomal factor)
- ARFIP2 (ARF interacting protein 2)
- ASPH (aspartate beta-hydroxylase)
- ASPM (assembly factor for spindle microtubules)
- ATP2B1 (ATPase plasma membrane Ca2+ transporting 1)
- BOLA1 (bolA family member 1)
- CARMIL1 (capping protein regulator and myosin 1 linker 1)
- CDC42BPB (CDC42 binding protein kinase beta)
- CES1 (carboxylesterase 1)
- CHD8 (chromodomain helicase DNA binding protein 8)
- CHMP1B (charged multivesicular body protein 1B)
- CHTF8 (chromosome transmission fidelity factor 8)
- CIB1 (calcium and integrin binding 1)
- COMT (catechol-O-methyltransferase)
- COPE (coat protein complex I subunit epsilon)
- CPS1 (carbamoyl-phosphate synthase 1)
- CTSL (cathepsin L)
- DBT (dihydrolipoamide branched chain transacylase E2)
- DNAJA2 (DnaJ heat shock protein family (Hsp40) member A2)
- DNAJA3 (DnaJ heat shock protein family (Hsp40) member A3)
- DPH2 (diphthamide biosynthesis 2)
- EPHX1 (epoxide hydrolase 1)
- ERI3 (ERI1 exoribonuclease family member 3)
- ETFA (electron transfer flavoprotein subunit alpha)
- ETFB (electron transfer flavoprotein subunit beta)
- FAM107B (family with sequence similarity 107 member B)
- FGA (fibrinogen alpha chain)
- FURIN (furin, paired basic amino acid cleaving enzyme)
- G6PD (glucose-6-phosphate dehydrogenase)
- GCLM (glutamate-cysteine ligase modifier subunit)
- GLYR1 (glyoxylate reductase 1 homolog)
- GOLGA5 (golgin A5)
- GORASP2 (golgi reassembly stacking protein 2)
- GPT2 (glutamic--pyruvic transaminase 2)
- HMGB3 (high mobility group box 3)
- HSD3B1 (hydroxy-delta-5-steroid dehydrogenase, 3 beta- and steroid delta-isomerase 1)
- HTATIP2 (HIV-1 Tat interactive protein 2)
- IDI1 (isopentenyl-diphosphate delta isomerase 1)
- KYNU (kynureninase)
- LARP4B (La ribonucleoprotein 4B)
- LTA4H (leukotriene A4 hydrolase)
- LXN (latexin)
- MAPT (microtubule associated protein tau)
- ME1 (malic enzyme 1)
- MUC5AC (mucin 5AC, oligomeric mucus/gel-forming)
- NAMPT (nicotinamide phosphoribosyltransferase)
- NOL3 (nucleolar protein 3)
- NQO1 (NAD(P)H quinone dehydrogenase 1)
- OAT (ornithine aminotransferase)
- OXLD1 (oxidoreductase like domain containing 1)
- OXNAD1 (oxidoreductase NAD binding domain containing 1)
- PC (pyruvate carboxylase)
- PDCD6 (programmed cell death 6)
- PDXDC1 (pyridoxal dependent decarboxylase domain containing 1)
- PGD (phosphogluconate dehydrogenase)
- PIGO (phosphatidylinositol glycan anchor biosynthesis class O)
- PLA2G4A (phospholipase A2 group IVA)
- POSTN (periostin)
- PRDX4 (peroxiredoxin 4)
- PRKAA1 (protein kinase AMP-activated catalytic subunit alpha 1)
- PRKAB1 (protein kinase AMP-activated non-catalytic subunit beta 1)
- PRKAG1 (protein kinase AMP-activated non-catalytic subunit gamma 1)
- PRSS8 (serine protease 8)
- PTGFRN (prostaglandin F2 receptor inhibitor)
- PTGR1 (prostaglandin reductase 1)
- RDH10 (retinol dehydrogenase 10)
- RPL35 (ribosomal protein L35)
- S100A14 (S100 calcium binding protein A14)
- S100A16 (S100 calcium binding protein A16)
- S100P (S100 calcium binding protein P)
- SHC1 (SHC adaptor protein 1)
- SHTN1 (shootin 1)
- SNX27 (sorting nexin 27)
- SPINT1 (serine peptidase inhibitor, Kunitz type 1)
- SRP54 (signal recognition particle 54)
- SRXN1 (sulfiredoxin 1)
- TDRKH (tudor and KH domain containing)
- TKT (transketolase)
- TMED10 (transmembrane p24 trafficking protein 10)
- TMED3 (transmembrane p24 trafficking protein 3)
- TMED5 (transmembrane p24 trafficking protein 5)
- TMED9 (transmembrane p24 trafficking protein 9)
- TXNRD1 (thioredoxin reductase 1)
- TXNRD2 (thioredoxin reductase 2)
- UGDH (UDP-glucose 6-dehydrogenase)
- XPNPEP3 (X-prolyl aminopeptidase 3)

Lower abundance (99):
AARS2 ABCB10 ADGRL2 AFAP1 AIRIM ASB6 AURKB BCLAF1 BLM CARM1 CDC40 CDON CENPF CFAP20 CGNL1 CHAF1B CHTF18 CLASP2 CPVL CRNKL1 CTTNBP2NL CTU2 CWC15 CXADR DCBLD2
DDX3Y DDX56 DNAJB2 DRC11 EFTUD2 EHBP1L1 EHD2 ERAP1 FARP1 GGT7 GPN1 GSK3A GYS1 IGF2BP3 ILF2 INTS2 KANK2 KDM4E KIF22 KPNA2 LOC100131158 LOC105378759 MALSU1 MEA1 MEAF6
MICAL2 MIR3179-1 MUL1 MYPN NCOA5 NFKB1 NFXL1 NMRAL1 NOAZFP NOL4 NOL9 NPAT NT5C3B NUP133 NUP85 OSMR PAX5 PHF3 PIP4K2B PLBD2 PLCG1 POLR1B POLR2G PPM1L PPTC7
PRPF19 PRPF8 PRRC2B RCCD1 RPS6KB2 SLC35E1 SMARCA5 SNRNP200 SPATA33 SPDL1 SRCAP STARD7 SUGP1 TJAP1 TLK1 TMSB4Y UTP4 WDR12 XAB2 YPEL5 ZBED1 ZBTB7A ZMYM3 ZNF346
